Organism: Homo sapiens
Source: ChEA3 tissue library, osteoblast
Content: genes co-expressed with the factor in samples of this tissue

Co-expressed genes (299):
HOXC13, LYPD3, ISL1, HELZ2, AL078584.1, TERT, TLNRD1, TBX3, SALL1, CTD-2545G14.7, TBX5, HOXD12, TBX4, PCDH8, AC018738.2, RPL26P3, OLFM4, TNFAIP2, OR13C2, ANO4, ECEL1P2, PSG9, PBX4, BATF2, EIF4BP2,
FOXF1, SAP25, F10, SNX19P2, TCIM, ZNF536, GPRC5B, COL7A1, HSPB3, REPIN1, CHRM2, RPL3P2, GLRXP3, SERPINH1P1, SOCS1, RP3-509I19.1, RP11-78F17.3, ACKR4, ZNF703, PRDM8, ISL2, PRIMA1, HLA-H, AGRN, CPXM2,
PSG10P, MEIS1, TWIST2, SSTR1, FOXF2, LINC02572, RP11-461G12.2, RP11-169K16.8, ATP5F1EP2, PRR5, PRLR, RSPO4, CTD-2410N18.5, GATA2, DKK1, CNNM1, CDC42EP4, CTA-351J1.1, SFRP1, ACVRL1, CFAP126, RAD51L3-RFFL, CORO6, PGM5P4, HOXC11,
PRKG2, CAPN15, ADCY3, S1PR3, OGFR, HIC1, CLDN11, ZC3H4, SIM1, OTULINL, MATN2, CACTIN, MAGEC2, HNRNPA1P69, RPL39P5, STK24P1, SORBS1, SCRIB, MASP1, CNN2P1, ARID3A, ATXN7L2, RAB3D, CST5, OAF,
TRHDE, ALDH1A1, SOD3, CLIC6, MLLT6, GPR153, CPSF1, MAB21L1, SHC3, RPL36A-HNRNPH2, TFAP2A, FAM167A, ECE1, HOXC12, RP11-134F2.7, RP13-88F20.1, TBX2, TNFSF13B, LGALS9, STAT5B, DAB1, TLE1, ZDHHC23, XXBAC-BPG246D15.9, KCNQ3,
PLEKHA6, EEF1A1P10, SYPL2, DUS1L, PSG11, DMRT2, PGM5, PIM3, RGL3, PSG4, PTCH1, UNC93B2, HLA-C, OR7E4P, RTL10, CH17-478G19.2, SUCLA2P1, WDR90, PBX2, IL4I1, GPX1P2, SIRPAP1, RIPOR3, CLDN7, RPS15P5,
PAX3, RP11-46D6.4, SAFB2, CD79B, ADGRG6, GRK5, ADM, TNIP2, HSP90AA6P, TMA16P1, PHF5AP1, GRIN2D, SLC27A2, IRAK3, EPHB6, GOT2P3, CRABP1, SHOX, DNAJA1P2, FBXL19, PISD, ZNF775, CEBPB, ZNF519P3, REXO1L2P,
TRABD, SNRPEP2, RP11-815N9.2, SSH2, EEF1A1P1, NYAP1, CTC-260F20.3, RP11-831H9.11, RP11-805F19.4, TOR4A, LMTK3, AC114755.3, TOP3B, OSR2, STRA6, SAFB, FYB1, CTSC, PGS1, PDZK1IP1, SLC26A6, CHKB-CPT1B, AGAP3, PSG7, UPF1,
CSF3, ANKRD19P, ADH1B, WNT2, BRINP2, REC8, ADAM33, CDC20P1, MGAT1, CCDC71L, PCDH8P1, SERINC2, PSG3, REXO1, C1orf226, CIMAP1B, NYNRIN, STK11, IRX1, E2F4, LLFOS-48D6.2, SHOX2, RP1-4G17.5, MRPS36P1, GPR150,
HOXD10, VSIG2, FBRSL1, AC069368.3, CTD-2576F9.1, MSMP, SNCAIP, IRF2BPL, GJD3, BHLHE22, HPSE2, LDB1, TMEM259, IRS2, ARAP3, GRTP1, AC002310.13, EIF2S2P4, SLC39A8, RP11-1035H13.3, CAMK2N1, SH3BP2, FBLN2, EDNRB, TRABD2A,
ATP6V0CP3, RPL19P20, RASL11A, RPSAP53, TSPOAP1, C3, SNCG, SAA2-SAA4, EEF1A1P36, TRIP6, SLC10A6, SOD2, RP11-589F5.4, APCDD1, ZBED10P, TTTY25P, GLDN, C22orf15, JAK3, GRAMD1A, MYLKP1, PLCH1, CYP19A1, IL15RA, RP11-111F16.2,
MTCO1P2, CSNK1E, CHRDL1, APOD, PTK2B, FAM162B, CYP7B1, HIP1R, RP11-60C6.5, FBLN1, ABHD17A, STOM, OBSL1, HCG4P11, PRSS59P, NDRG4, UNC93B6, CEBPD, CIDEB, CLDN23, AC234582.2, AC016739.2, TMEM94, SLC16A5

Transcription factor: HOXD13 (homeobox D13)
